Organism: Mus musculus
Source: Gene Ontology annotations
Aspect: molecular function
Evidence codes: IBA biological aspect of ancestor; IDA direct assay; IEA electronic annotation; ISO sequence orthology; ISS sequence or structural similarity; TAS traceable author statement

Genes annotated directly (2):
- Folr2 (folate receptor beta): enables, TAS PMID:11111049; ISS; IBA; IEA; 1 more
- Folr1 (folate receptor alpha): enables, TAS PMID:11111049; IDA (occurs in plasma membrane) PMID:1894617; ISS; IBA; 2 more

GO term: folic acid receptor activity
Combining selectively with extracellular folic acid and delivering it into the cell via endocytosis.
Identifier: GO:0061714
Synonyms: folate receptor activity
Parent terms: is a cargo receptor activity
